# HS229T

Organism: Homo sapiens
Source: Harmonizome dataset CCLE Cell Line Gene Expression Profiles
Set type: cell line
Association: gene-cell line associations by differential expression of gene across cell lines
Measurement: gene expression by microarray

disease: bronchogenic adenocarcinoma (Cell Line Ontology, CLO_0003898)

High expression (83):
- CXCL12 (C-X-C motif chemokine ligand 12)
- GREM1 (gremlin 1, DAN family BMP antagonist)
- FGF5 (fibroblast growth factor 5)
- UTP25 (UTP25 small subunit processome component)
- NTAN1 (N-terminal asparagine amidase)
- FAM162B (family with sequence similarity 162 member B)
- TCF21 (transcription factor 21)
- HERC4 (HECT and RLD domain containing E3 ubiquitin protein ligase 4)
- GOLGA6L2 (golgin A6 family like 2)
- CORO1C (coronin 1C)
- SSTR1 (somatostatin receptor 1)
- IFNA16 (interferon alpha 16)
- TBX5 (T-box transcription factor 5)
- CAMK1G (calcium/calmodulin dependent protein kinase IG)
- SOCS5 (suppressor of cytokine signaling 5)
- SFRP1 (secreted frizzled related protein 1)
- ZNF132 (zinc finger protein 132)
- NEXN-AS1 (NEXN antisense RNA 1)
- FST (follistatin)
- FOXE1 (forkhead box E1)
- HAS2 (hyaluronan synthase 2)
- DSEL (dermatan sulfate epimerase like)
- MAGI2-AS3 (MAGI2 antisense RNA 3)
- ARHGAP22 (Rho GTPase activating protein 22)
- SCN7A (sodium voltage-gated channel alpha subunit 7)
- EVA1B (eva-1 homolog B)
- HIC1 (HIC ZBTB transcriptional repressor 1)
- UBE2Q2 (ubiquitin conjugating enzyme E2 Q2)
- AGTR1 (angiotensin II receptor type 1)
- CFAP46 (cilia and flagella associated protein 46)
- TRHDE (thyrotropin releasing hormone degrading enzyme)
- STAMBPL1 (STAM binding protein like 1)
- SMTN (smoothelin)
- OXTR (oxytocin receptor)
- LRRC15 (leucine rich repeat containing 15)
- C1QTNF2 (C1q and TNF related 2)
- SCN9A (sodium voltage-gated channel alpha subunit 9)
- RAP1GDS1 (Rap1 GTPase-GDP dissociation stimulator 1)
- GYG1 (glycogenin 1)
- GPR176 (G protein-coupled receptor 176)
- PDE7B (phosphodiesterase 7B)
- KATNAL1 (katanin catalytic subunit A1 like 1)
- BTBD6 (BTB domain containing 6)
- UACA (uveal autoantigen with coiled-coil domains and ankyrin repeats)
- BOD1L2 (biorientation of chromosomes in cell division 1 like 2)
- S1PR3 (sphingosine-1-phosphate receptor 3)
- TWSG1 (twisted gastrulation BMP signaling modulator 1)
- KCNE1 (potassium voltage-gated channel subfamily E regulatory subunit 1)
- MTMR6 (myotubularin related protein 6)
- BDNF-AS (BDNF antisense RNA)
- CSRP1 (cysteine and glycine rich protein 1)
- ARPC5 (actin related protein 2/3 complex subunit 5)
- MT1M (metallothionein 1M)
- PRDM5 (PR/SET domain 5)
- SYNPO2L (synaptopodin 2 like)
- CDK15 (cyclin dependent kinase 15)
- PLA2G5 (phospholipase A2 group V)
- SGTB (small glutamine rich tetratricopeptide repeat co-chaperone beta)
- LINC00619 (long independently transcribed non-coding RNA 619)
- CALHM5 (calcium homeostasis modulator family member 5)
- ARHGDIA (Rho GDP dissociation inhibitor alpha)
- TMEM204 (transmembrane protein 204)
- ANKRD13A (ankyrin repeat domain 13A)
- MICU3 (mitochondrial calcium uptake 3)
- SKIC3 (SKI3 subunit of superkiller complex)
- PLAC9 (placenta associated 9)
- PMM1 (phosphomannomutase 1)
- SHCBP1 (SHC binding and spindle associated 1)
- CYP8B1 (cytochrome P450 family 8 subfamily B member 1)
- HSPB6 (heat shock protein family B (small) member 6)
- RAB3B (RAB3B, member RAS oncogene family)
- DUSP14 (dual specificity phosphatase 14)
- CITED2 (Cbp/p300 interacting transactivator with ED-rich tail 2)
- SYDE1 (synapse defective Rho GTPase activating protein 1)
- CHRM2 (cholinergic receptor muscarinic 2)
- KIFBP (kinesin family binding protein)
- SEPTIN11 (septin 11)
- OMP (olfactory marker protein)
- DPH3 (diphthamide biosynthesis 3)
- TWIST2 (twist family bHLH transcription factor 2)
- CEP89 (centrosomal protein 89)
- SCARF2 (scavenger receptor class F member 2)
- TECRL (trans-2,3-enoyl-CoA reductase like)

Low expression (219):
IFNA21, CLNK, LAMB2P1, OR5E1P, PNPLA7, OR8D2, DEFB132, LOC100506125, LOC284632, IL10RA, SPHKAP, CRYBA1, ANKMY1, BSN, SPAG5-AS1, KCP, KRT71, SP6, BAIAP3, TULP1, ATF6B, TGM6, LOC100505515, COX7B2, BICDL2,
PRDM14, SPMIP3, TMEM86A, BPIFB4, KRTAP4-2, MMP27, LINC00615, ANO7, CSF2, LOC100499194, FLJ22184, ARF2P, SLC26A8, FER1L4, GCM2, ANGPTL7, VPREB3, SMCR5, ENTPD2, RSPH1, EPN3, SPACA7, OVGP1, ATG9B, PLCXD2,
PRR18, GPHB5, TSPEAR-AS2, SLITRK5, CYBB, PDHA2, ARHGEF16, RIMBP2, RNF39, MORC1, NMUR2, LOC648987, ANKRD31, ARHGAP4, ALLC, TAF4, SNTG1, TMEM221, PNCK, WNT11, MMP20, AFF2, SPDYA, CNGB3, CALCB,
NME8, TMEM277P, AMER1, TM4SF20, ATP10B, DYNLT2, MLLT6, FPR2, RNF44, KRT32, CD180, ENO3, C16orf89, DNAAF6, SPTSSB, MMP24, NLRC3, NME9, SLC6A1, C2orf72, CELA1, INSM2, FAM163A, JAK3, HOXC4,
BLTP3A, TAS2R40, LDB3, NPBWR2, PSORS1C1, LINC00319, LIPF, PAPPA2, STPG3, PSTPIP1, DENND11, SPRR3, COL25A1, CLEC5A, LTA, LOC100506469, CLEC1A, PHF21B, LTB, TNNC2, PLEKHG3, RAMP2, BOLL, TRIM47, RALGAPA2,
MARCHF9, CATSPERB, KNG1, C11orf16, COMP, CCDC30, PAX2, KLC4, CFAP97D1, TRAV21, LRRC25, TSPAN33, NCCRP1, TNFRSF13B, OTC, TACR3, PRDM15, LYG1, CELSR3, DGKB, CELF4, B3GALT5-AS1, MEGF11, HPCAL4, DKKL1,
PHF8, OR1J4, NR1H4, RNF151, TAS2R7, OR2K2, REC114, ECH1, ITGB7, GABRA4, MPL, ATP6AP1L, RCOR2, AQP8, MYH7, FAM53B, LINC00261, CHST5, DICER1-AS1, C10orf95, GRIK3, PCA3, TNXB, LOC100268168, CDKN2A-AS1,
IGLV9-49, PKP1, EPCIP-AS1, CRTAC1, LOC283335, NEUROD1, CELF5, C1orf87, KSR2, HAL, ALOX15, LRRC10B, SOX8, TFAP4, CD300LG, RNF186, KCNK10, DVL3, RENBP, GVINP1, CAMKV, CEND1, CSF3, IGHM, TTPA,
EEF1AKMT3, LMNTD2, CRYBB1, CLDND2, STPG2, CNTN4, ABCB4, SSUH2, UNC13C, SMIM5, XAB2, LOC643923, TKFC, DISP2, SPATA4, LOC100507670, LEP, WWC2-AS2, RAPGEF3
